Organism: Homo sapiens
Source: miEAA, NPInter mature

microRNAs (42):
- hsa-miR-106a-3p
- hsa-miR-106b-3p
- hsa-miR-1279
- hsa-miR-129-5p
- hsa-miR-1290
- hsa-miR-144-3p
- hsa-miR-17-3p
- hsa-miR-190a-5p
- hsa-miR-190b-5p
- hsa-miR-204-5p
- hsa-miR-20a-3p
- hsa-miR-20b-3p
- hsa-miR-211-5p
- hsa-miR-224-3p
- hsa-miR-26a-1-3p
- hsa-miR-26a-2-3p
- hsa-miR-27a-3p
- hsa-miR-27b-3p
- hsa-miR-302e
- hsa-miR-3065-3p
- hsa-miR-3148
- hsa-miR-330-3p
- hsa-miR-33a-3p
- hsa-miR-33b-3p
- hsa-miR-376a-3p
- hsa-miR-376b-3p
- hsa-miR-4287
- hsa-miR-433-3p
- hsa-miR-455-3p
- hsa-miR-495-3p
- hsa-miR-515-3p
- hsa-miR-519d-3p
- hsa-miR-519e-3p
- hsa-miR-520b-3p
- hsa-miR-520e-3p
- hsa-miR-520g-3p
- hsa-miR-520h
- hsa-miR-526b-3p
- hsa-miR-541-3p
- hsa-miR-559
- hsa-miR-630
- hsa-miR-93-3p

microRNA set: SLC46A3
